neurotrophin TRK receptor signaling pathway
Xenopus laevis, Gene Ontology annotations

The series of molecular signals initiated by neurotrophin binding to its receptor on the surface of a target cell where the receptor possesses tyrosine kinase activity, and ending with the regulation of a downstream cellular process, e.g. transcription.

Identifier: GO:0048011
Synonyms: tropomyosin-receptor-kinase signaling
Parent terms: is a cell surface receptor protein tyrosine kinase signaling pathway; is a neurotrophin signaling pathway
Aspect: biological process
Evidence codes: IEA electronic annotation

Genes annotated directly (2):
- akt1s1.L (AKT1 substrate 1 (proline rich) L homeolog): acts upstream of or within, IEA
- akt1s1.S (AKT1 substrate 1 (proline rich) S homeolog): acts upstream of or within, IEA
